response to monoamine (GO:0071867)
Rattus norvegicus, miEAA, GO Annotations indirect mature

microRNAs (1):
rno-miR-30e-5p
